nicotine dependence
Homo sapiens, Rat Genome Database disease ontology annotations

A substance dependence that is characterized by a physical dependence on nicotine.

Identifier: DOID:0050742
Synonyms: Nicotine Use Disorder; Tobacco Dependence; tobacco use disorder
Parent terms: is a substance dependence
Evidence codes: EXP inferred from experiment; IAGP association of genotype and phenotype; IDA direct assay; IEP expression pattern; IGI genetic interaction; ISO sequence orthology

Genes annotated directly (80):
- CHRNB2 (cholinergic receptor nicotinic beta 2 subunit): ISO PMID:33242460
- CYP2B6 (cytochrome P450 family 2 subfamily B member 6): EXP from CTD PMID:20418888 | susceptibility, IAGP PMID:25489907 | treatment, IAGP PMID:17223085; IAGP PMID:26153084; IGI PMID:17654295
- HTR1A (5-hydroxytryptamine receptor 1A): treatment, ISO PMID:22921986
- GABBR1 (gamma-aminobutyric acid type B receptor subunit 1): susceptibility, IAGP PMID:19763258
- MIR218-2 (microRNA 218-2): EXP from CTD PMID:28864214
- OPRM1 (opioid receptor mu 1): disease progression, IAGP PMID:19959688
- PNOC (prepronociceptin): ISO PMID:27430399
- LYSMD3 (LysM domain containing 3): EXP from CTD PMID:18438686
- TLR3 (toll like receptor 3): IEP PMID:20935192
- PDYN (prodynorphin): ISO PMID:27430399
- HTR2C (5-hydroxytryptamine receptor 2C): treatment, ISO PMID:22342986
- DRD4 (dopamine receptor D4): susceptibility, IAGP PMID:31903031
- EGFR (epidermal growth factor receptor): ISO PMID:21475988
- RABEP2 (rabaptin, RAB GTPase binding effector protein 2): ISO PMID:9789813
- LCP1 (lymphocyte cytosolic protein 1): EXP from CTD PMID:18438686 | susceptibility, IAGP PMID:18438686
- CHRNA4 (cholinergic receptor nicotinic alpha 4 subunit): EXP from CTD; IAGP from ClinVar; IAGP from ClinVar PMID:20016990; 5 more | susceptibility, IAGP from OMIM
- RPTOR (regulatory associated protein of MTOR complex 1): EXP from CTD PMID:18438686 | susceptibility, IAGP PMID:18438686
- CHRNA5 (cholinergic receptor nicotinic alpha 5 subunit): EXP from CTD PMID:18414406; IGI PMID:21618602 | severity, IAGP PMID:27663783; IAGP PMID:29993116 | susceptibility, IAGP PMID:19706762; IAGP PMID:20587604; IAGP PMID:29621993
- ANKK1 (ankyrin repeat and kinase domain containing 1): IAGP PMID:25273375 | onset, IAGP PMID:21936764 | susceptibility, IAGP PMID:17085484; IAGP PMID:18354387; IAGP PMID:22382052; 1 more | treatment, IAGP PMID:21540761
- NPY2R (neuropeptide Y receptor Y2): ISO PMID:21195134 | sexual dimorphism, IAGP PMID:20811389
- CHRNA7 (cholinergic receptor nicotinic alpha 7 subunit): EXP from CTD PMID:24289814; ISO PMID:33242460
- GDNF (glial cell derived neurotrophic factor): ISO PMID:25155311; ISO PMID:34508846
- CHRNA3 (cholinergic receptor nicotinic alpha 3 subunit): EXP from CTD PMID:18414406 | severity, IAGP PMID:27663783; IAGP PMID:29993116 | susceptibility, IAGP PMID:19706762; IAGP PMID:21312287; IAGP PMID:22042774; 1 more
- HCRT (hypocretin neuropeptide precursor): IEP PMID:22846875
- DDR2 (discoidin domain receptor tyrosine kinase 2): EXP from CTD PMID:29216386
- NTRK2 (neurotrophic receptor tyrosine kinase 2): IAGP PMID:16713586; IAGP PMID:18534558; IAGP PMID:25450229; 2 more
- SLC6A3 (solute carrier family 6 member 3): EXP from CTD; IAGP from OMIM; IAGP from ClinVar PMID:25741868; 2 more | severity, IAGP PMID:25526961
- NTS (neurotensin): ameliorates, ISO PMID:18687313
- CREB1 (cAMP responsive element binding protein 1): IEP PMID:20047710 | treatment, ISO PMID:19212318
- NRG1 (neuregulin 1): sexual dimorphism, IAGP PMID:27353026
- TPH1 (tryptophan hydroxylase 1): IAGP PMID:15635702
- IL1RN (interleukin 1 receptor antagonist): treatment, IDA PMID:10792346
- POMC (proopiomelanocortin): IDA PMID:29871818
- OPRL1 (opioid related nociceptin receptor 1): ISO PMID:34854073
- BDNF (brain derived neurotrophic factor): EXP from CTD PMID:17186223; ISO PMID:25155311; ISO PMID:33242460
- DBI (diazepam binding inhibitor, acyl-CoA binding protein): ISO PMID:11750077
- CYP2A6 (cytochrome P450 family 2 subfamily A member 6): EXP from CTD PMID:11259349; IAGP from OMIM
- LHB (luteinizing hormone subunit beta): EXP from CTD PMID:12893845
- AHR (aryl hydrocarbon receptor): EXP from CTD PMID:25482063
- COMT (catechol-O-methyltransferase): IDA PMID:21423427; IDA PMID:24902721 | onset, IAGP PMID:17206495 | sexual dimorphism, IAGP PMID:16499480 | susceptibility, IAGP PMID:16395295; IAGP PMID:20188797; IAGP PMID:28472995; 1 more | treatment, IAGP PMID:16876132
- CHRNB3 (cholinergic receptor nicotinic beta 3 subunit): EXP from CTD PMID:20418888; IAGP PMID:18704094; IAGP PMID:24731518 | susceptibility, IAGP PMID:28851948; IAGP PMID:34368810
- GRM5 (glutamate metabotropic receptor 5): IDA PMID:23248277
- PITRM1 (pitrilysin metallopeptidase 1): EXP from CTD PMID:29216386
- RAD52 (RAD52 DNA repair protein): susceptibility, IAGP PMID:26629180
- GRIN2B (glutamate ionotropic receptor NMDA type subunit 2B): severity, IAGP PMID:28900078
- FOSB (FosB proto-oncogene, AP-1 transcription factor subunit): ISO PMID:17333132; ISO PMID:17468183
- PLEKHG1 (pleckstrin homology and RhoGEF domain containing G1): EXP from CTD PMID:18438686
- H19 (H19 imprinted maternally expressed transcript): EXP from CTD PMID:32739445
- IL6 (interleukin 6): EXP from CTD PMID:28864214
- EGLN2 (egl-9 family hypoxia inducible factor 2): EXP from CTD PMID:20418890
- DDC (dopa decarboxylase): susceptibility, IAGP PMID:15879433; IAGP PMID:16740595; IAGP PMID:17184203
- NRXN3 (neurexin 3): IAGP PMID:25450229 | ameliorates, IAGP PMID:22716474 | severity, IAGP PMID:19658047
- CHRNB4 (cholinergic receptor nicotinic beta 4 subunit): EXP from CTD PMID:29666375 | susceptibility, IAGP PMID:22042774
- CCK (cholecystokinin): susceptibility, IAGP PMID:11509018
- CHRM5 (cholinergic receptor muscarinic 5): susceptibility, IAGP PMID:17608938
- ARVCF (ARVCF delta catenin family member): EXP from CTD PMID:38025780
- DHRS7 (dehydrogenase/reductase 7): EXP from CTD PMID:29216386
- HTR3A (5-hydroxytryptamine receptor 3A): IAGP PMID:23290502; IAGP PMID:24590108; IAGP PMID:30405098; 1 more
- NPY1R (neuropeptide Y receptor Y1): IAGP PMID:22309839
- HINT1 (histidine triad nucleotide binding protein 1): EXP from CTD PMID:20514075
- HTR1B (5-hydroxytryptamine receptor 1B): sexual dimorphism, IAGP PMID:28923721
- NR3C1 (nuclear receptor subfamily 3 group C member 1): IAGP PMID:23543128
- APBB1 (amyloid beta precursor protein binding family B member 1): susceptibility, IAGP PMID:18777128
- DRD2 (dopamine receptor D2): EXP from CTD PMID:18579413; IAGP PMID:17108814 | susceptibility, IAGP PMID:17085484; IAGP PMID:22382052 | treatment, IAGP PMID:17654295
- SLC1A2 (solute carrier family 1 member 2): ISO PMID:29753887; ISO PMID:33242460 | treatment, ISO PMID:27060486
- GALR1 (galanin receptor 1): susceptibility, IAGP PMID:21430647
- FOS (Fos proto-oncogene, AP-1 transcription factor subunit): ISO PMID:22048468; ISO PMID:9789813 | treatment, IEP PMID:26169054; ISO PMID:15026155
- CHRNA6 (cholinergic receptor nicotinic alpha 6 subunit): EXP from CTD PMID:20418888; IAGP PMID:18704094 | susceptibility, IAGP PMID:28851948
- TTC12 (tetratricopeptide repeat domain 12): IAGP PMID:25273375 | susceptibility, IAGP PMID:17085484; IAGP PMID:21168125; IAGP PMID:30104163
- ARRB2 (arrestin beta 2): IAGP PMID:25450229 | severity, IAGP PMID:17579607
- CXCL8 (C-X-C motif chemokine ligand 8): EXP from CTD PMID:28864214
- ADRA2A (adrenoceptor alpha 2A): susceptibility, IAGP PMID:17612790
- RAPGEF3 (Rap guanine nucleotide exchange factor 3): IAGP PMID:15274052
- NCAM1 (neural cell adhesion molecule 1): susceptibility, IAGP PMID:17085484
- FIGNL1 (fidgetin like 1): susceptibility, IAGP PMID:16740595
- GABBR2 (gamma-aminobutyric acid type B receptor subunit 2): EXP from CTD; IAGP from OMIM; IAGP from ClinVar PMID:25741868; 1 more | susceptibility, IAGP PMID:19763258
- APC2 (APC regulator of Wnt signaling pathway 2): IDA PMID:35170441
- HTR2A (5-hydroxytryptamine receptor 2A): severity, IAGP PMID:25366721; IAGP PMID:28900078 | treatment, ISO PMID:22342986
- SLC7A11 (solute carrier family 7 member 11): ISO PMID:29753887
- NGF (nerve growth factor): ISO PMID:34508846

Shown not to apply (2):
- CHRNB3 : no association, IAGP PMID:19482438
- OPRM1 : no association, IAGP PMID:26042510
